mRNA transcription by RNA polymerase II
Canis lupus familiaris, Gene Ontology annotations

The cellular synthesis of messenger RNA (mRNA) from a DNA template by RNA polymerase II, originating at an RNA polymerase II promoter.

Identifier: GO:0042789
Synonyms: mRNA transcription from Pol II promoter; mRNA transcription from RNA polymerase II promoter
Parent terms: is a transcription by RNA polymerase II; is a mRNA transcription
Aspect: biological process
Evidence codes: IBA biological aspect of ancestor; IEA electronic annotation; ISS sequence or structural similarity

Genes annotated directly (2):
- C5AR1 (complement C5a receptor 1): involved in, IEA; ISS
- POLR2A (RNA polymerase II subunit A): involved in, IBA

Genes annotated directly: involved in, IEA (21):
ATF2, ATF4, FOXE3, HLTF, MED1, NCBP1, NCOA1, NFKBIZ, RARA, TAF10, TAF11, TAF3, TAF4, TAF4B, TAF5, TAF6, TAF7, TAF8, TBP, TFCP2, VDR
